Organism: Homo sapiens
Source: Gene Ontology annotations
Aspect: biological process
Evidence codes: IBA biological aspect of ancestor

Genes annotated directly (1):
- GTF2H5 (general transcription factor IIH subunit 5): involved in, IBA

GO term: nucleotide-excision repair, preincision complex assembly
The aggregation, arrangement and bonding together of proteins on DNA to form the multiprotein complex involved in damage recognition, DNA helix unwinding, and endonucleolytic cleavage at the site of DNA damage. This assembly occurs before the phosphodiester backbone of the damaged strand is cleaved 3' and 5' of the site of DNA damage.
Identifier: GO:0006294
Synonyms: nucleotide-excision repair, preincision complex formation
Parent terms: is a protein-DNA complex assembly; part of nucleotide-excision repair
